Organism: Rattus norvegicus
Source: Rat Genome Database disease ontology annotations
Evidence codes: ISO sequence orthology

Genes annotated directly (1):
- Ugt1a1 (UDP glucuronosyltransferase family 1 member A1): ISO from CTD PMID:20194756

Disease: kernicterus
A brain disease that is characterized by hyperbilirubinemia-induced brain dysfunction.
Identifier: DOID:2382
Synonyms: bilirubin encephalopathies; bilirubin encephalopathy; hyperbilirubinemic encephalopathy
Parent terms: is a hemolytic disease of the fetus; is a bilirubin metabolic disorder; is a Metabolic Brain Diseases
